Organism: Saccharomyces cerevisiae
Source: YeastEnrichr library PPI Hubs BioGRID 2018
Set type: interaction partners of the named gene

Genes (68):
- CDC3 (septin CDC3)
- GCD7 (translation initiation factor eIF2B subunit beta)
- SIZ1 (SUMO ligase SIZ1)
- MKK2 (putative mitogen-activated protein kinase kinase MKK2)
- HRR25 (serine/threonine protein kinase HRR25)
- SHO1 (osmosensor SHO1)
- LSG1 (ribosome biogenesis GTPase LSG1)
- CLB2 (B-type cyclin CLB2)
- INN1 (Inn1p)
- KSS1 (mitogen-activated serine/threonine-protein kinase KSS1)
- AIM44 (Aim44p)
- ULS1 (translocase ULS1)
- GRR1 (SCF ubiquitin ligase complex subunit GRR1)
- RIM101 (alkaline-responsive transcriptional regulator RIM101)
- MOB1 (Mob1p)
- BRO1 (Bro1p)
- CHS2 (chitin synthase CHS2)
- NBA1 (Nba1p)
- YOL036W (uncharacterized protein)
- MLC1 (Mlc1p)
- ISW1 (chromatin-remodeling ATPase ISW1)
- BEM3 (GTPase-activating protein BEM3)
- DNF3 (aminophospholipid-translocating P4-type ATPase DNF3)
- BNR1 (formin BNR1)
- BNI1 (formin BNI1)
- BUD4 (Bud4p)
- SPO71 (Spo71p)
- MYO3 (myosin 3)
- SHS1 (septin SHS1)
- BBC1 (Bbc1p)
- CDC5 (polo kinase CDC5)
- RPL19B (60S ribosomal protein eL19 RPL19B)
- CDC10 (septin CDC10)
- GIC1 (Gic1p)
- VRP1 (Vrp1p)
- PFK1 (6-phosphofructokinase subunit alpha)
- CDC11 (septin CDC11)
- CYK3 (Cyk3p)
- SRN2 (ESCRT-I subunit protein SRN2)
- UBP5 (putative ubiquitin-specific protease UBP5)
- SDH4 (succinate dehydrogenase membrane anchor subunit SDH4)
- CDC28 (cyclin-dependent serine/threonine-protein kinase CDC28)
- DBF2 (serine/threonine-protein kinase DBF2)
- MYO5 (myosin 5)
- DSE3 (Dse3p)
- UBP7 (ubiquitin-specific protease UBP7)
- SKT5 (Skt5p)
- HSL1 (protein kinase HSL1)
- SAP1 (putative AAA family ATPase SAP1)
- PUF3 (mRNA-binding protein PUF3)
- AIM3 (Aim3p)
- FIR1 (Fir1p)
- UBC9 (E2 SUMO-conjugating protein UBC9)
- NIS1 (Nis1p)
- MCM6 (MCM DNA helicase complex subunit MCM6)
- RGD1 (GTPase-activating protein RGD1)
- BOI1 (Boi1p)
- IQG1 (Iqg1p)
- HMT1 (protein-arginine omega-N methyltransferase HMT1)
- STP22 (ubiquitin-binding ESCRT-I subunit protein STP22)
- YBP2 (Ybp2p)
- CDC12 (septin CDC12)
- LAS17 (actin-binding protein LAS17)
- CCR4 (CCR4-NOT core exoribonuclease subunit CCR4)
- MYO1 (myosin 1)
- ALY2 (Aly2p)
- GCR2 (Gcr2p)
- APP1 (phosphatidate phosphatase APP1)

Set: HOF1
